Organism: Bos taurus
Source: Gene Ontology annotations
Aspect: biological process
Evidence codes: IBA biological aspect of ancestor; IEA electronic annotation; ISS sequence or structural similarity

Genes annotated directly (8):
- KCTD13 (potassium channel tetramerization domain containing 13): involved in, IBA; IEA; ISS
- FLCN (folliculin): involved in, ISS; IEA
- SCAI (suppressor of cancer cell invasion): involved in, IBA; IEA
- RIPOR2 (RHO family interacting cell polarization regulator 2): involved in, ISS
- RASIP1 (Ras interacting protein 1): involved in, IBA; IEA
- TNFAIP1 (TNF alpha induced protein 1): involved in, IBA; IEA
- BCL6 (BCL6 transcription repressor): involved in, ISS PMID:15860730
- MYOC (myocilin): involved in, ISS

Genes annotated directly: involved in, IEA (6):
DLC1, ARHGAP30, CHORDC1, KANK1, CUL3, CCDC125

GO term: negative regulation of Rho protein signal transduction
Any process that stops, prevents, or reduces the frequency, rate or extent of Rho protein signal transduction.
Identifier: GO:0035024
Synonyms: down regulation of Rho protein signal transduction; down-regulation of Rho protein signal transduction; downregulation of Rho protein signal transduction
Parent terms: is a regulation of Rho protein signal transduction; is a negative regulation of small GTPase mediated signal transduction
Regulates: negatively regulates Rho protein signal transduction
